# ZSCAN26 (zinc finger and SCAN domain containing 26)

Organism: Homo sapiens
Source: ChEA3, GTEx co-expression library
Content: the 300 genes whose expression follows the factor's most closely across GTEx samples

Co-expressed genes (300):
ZBED8 ZNF781 ZNF248 DTX3 KRABD4 CROCCP3 ZNF471 ZFP2 ZNF37BP ZNF594 ZNF285 ZNF780B ZNF512 ZNF528 ZNF177 POGZ ZNF302 ZNF835 ZSCAN30 ZNF493 RBM4B ZFP82 TTC28-AS1 ZFP37 ZNF767P
RNASEH2C ANKS3 MICAL3 GFOD3P ZNF549 TSPYL3 ZNF582-DT ZNF585B ZNF785 CBX7 SUPT7L MPHOSPH8 KCTD7 ZNF540 PGBD1 ZNF605 KIAA1614 ZNF175 RBFOX2 ZDHHC17 ZNF135 GPRASP1 ZNF660 SPIN3 DFFB
TRMT10B LINC01772 HNRNPA1L2 TRPC1 GPALPP1 ZNF404 ZNF280D ZNF638 SLC25A27 TRIM52 EZH1 HEMK2 TIA1 ARHGEF25 LRCH3 ZNF337 ZNF32-AS1 ZNF585A C2CD5 MAP3K12 ZNF615 ZNF793 ZNF83 ZBTB4 RNF215
RBFADN ZNF37A ING4 ZNF517 ZFP90 KLHDC1 TMEM8B ZNF532 BICD1 ZFP28 ZFP14 ZNF251 NLGN2 GATAD2A VPS45 ZSCAN18 RAD52 OSGEP POU6F1 CAPRIN2 ZNF30 ZNF334 RTL5 LINC02102 KCTD6
TNRC6A ARMCX4 ZNF568 TRANK1 KLF3-AS1 ATXN2 CEP290 BBS1 ZNF133 LINC02145 LUC7L3 SOX12 ZC3H12B DNAJC27-AS1 ZNF470 ZNF320 SLC26A10P COX20 PNISR CHIC1 THYN1 TAS2R14 RUNX1T1 ZNF527 FAM66C
NINL ZNF566 KLHL22 PHF2 ZNF510 PRRT2 ZNF491 ZNF182 NBEA KPNA5 TNRC6C ZNF559 MECP2 EML5 KIDINS220 TBCK ZNF732 ICA1L ZNF181 ZNF630 FAM228B ZNF347 RNF146 ZNF445 TIGD7
GARNL3 ARF6 SALL2 KMT2A SYNE1 ZBTB26 NSD3 RGS11 ARVCF UBAC2 SLC2A11 CD27-AS1 ZNF112 ZNF418 GNB5 GDNF-AS1 ZDHHC5 ZNF74 SH2B1 ZNF454 ZBTB41 ZNF626 TMEM25 COA5 F11R
UBAP1L GPR173 PHC1 MICU3 MKRN7P PCDHA2 USP51 RUFY2 SAFB2 LAS1L BCL9 MINDY2 ZFTA DMTF1 GRM6 SCAMP2 GNPDA2 L3MBTL1 ZNF461 ZNF582 NRXN3 ZNF519 NCAM1-AS1 ZNF235 NPIPA1
ADD1 ZNF514 ZNF529 EPM2AIP1 ETF1 MATCAP1 NME3 ZCCHC18 ZNF286A SPACA6 PSIP1 RUSC2 SEPTIN7P2 IFT46 ZBTB46 RAB9B ANKRD6 PPP1R3E ZKSCAN7 AJM1 CDC42BPA ZC4H2 PCBP4 TERF1 TUBE1
APBB1 ZNF214 VAMP8 ARMCX1 EIF5A LINC01089 ZNF382 SLC27A1 ZNF211 MELTF-AS1 TSC1 ZDHHC3 CERS5 CTBP1 STX16 ADAM20P1 EIF6 NPDC1 MAPK13 ZNF542P KBTBD3 TAB1 TRAF3IP2-AS1 MBD5 MPDZ
NICN1 REEP4 ZNF727 FLCN NFIA SARM1 NPR2 C3orf18 SERPINB8 MTERF2 AMT PTCHD1 MXD4 IGIP ATN1 SNRNP70 ZNF157 LRRC74BNL CPLANE1 RPAP2 ZNF879 SMCR5 LRCH2 ZNF286B ZNF25
TRO NEK9 PRELID3A EID2B ZNF800 ZMYND11 MTCL2 WSCD2 DGKE ZNF547 CCDC66 PTBP3 ZBTB7B KMT5B L1CAM ZRANB2 ATF2 PCMTD2 STK24 EID1 INTS11 APH1A DROSHA MRNIP ZDHHC15
